Pancreatic hormone (PH)
Therapeutic Target Database, clinical trial target

Gene: PPY
Synonyms: Pancreatic prohormone; Pancreatic polypeptide; Pancreatic icosapeptide; PPY; PP; PI; PH; Obinepitide
Class: Neuropeptide Y
Function: The physiological role for the icosapeptide has notyet been elucidated.

Drugs by highest clinical status
Phase 1/2: PP-1420 (modulator)
